Gene set: GOBP_MACROPHAGE_DIFFERENTIATION
Species: Homo sapiens
Database: MSigDB 2026.2.Hs, GO biological process
Description: macrophage differentiation
Exact source: GO:0030225

Members (52):
- HLA-DRB1 (major histocompatibility complex, class II, DR beta 1)
- CASP8 (caspase 8)
- NRROS (negative regulator of reactive oxygen species)
- LIF (LIF interleukin 6 family cytokine)
- NPM1 (nucleophosmin 1)
- IL34 (interleukin 34)
- ADIPOQ (adiponectin, C1Q and collagen domain containing)
- CDC42 (cell division cycle 42)
- ARID3C (AT-rich interaction domain 3C)
- VPS54 (VPS54 subunit of GARP complex)
- TAOK3 (TAO kinase 3)
- TRIB1 (tribbles pseudokinase 1)
- FADD (Fas associated via death domain)
- IL33 (interleukin 33)
- MIR145 (microRNA 145)
- TLR2 (toll like receptor 2)
- SOCS1 (suppressor of cytokine signaling 1)
- CALCA (calcitonin related polypeptide alpha)
- CFLAR (CASP8 and FADD like apoptosis regulator)
- PF4 (platelet factor 4)
- TGFB1 (transforming growth factor beta 1)
- MMP9 (matrix metallopeptidase 9)
- ID2 (inhibitor of DNA binding 2)
- HSF1 (heat shock transcription factor 1)
- SIRT1 (sirtuin 1)
- VEGFA (vascular endothelial growth factor A)
- CSF1 (colony stimulating factor 1)
- GATA3 (GATA binding protein 3)
- NR3C1 (nuclear receptor subfamily 3 group C member 1)
- IGHE (immunoglobulin heavy constant epsilon)
- APP (amyloid beta precursor protein)
- CSF3 (colony stimulating factor 3)
- INHBA (inhibin subunit beta A)
- C1QC (complement C1q C chain)
- MIR223 (microRNA 223)
- CSF2 (colony stimulating factor 2)
- UCP2 (uncoupling protein 2)
- QKI (QKI, KH domain containing RNA binding)
- IL33R (interleukin 33 receptor)
- RIPK1 (receptor interacting serine/threonine kinase 1)
- PARP1 (poly(ADP-ribose) polymerase 1)
- IFNG (interferon gamma)
- PTPN2 (protein tyrosine phosphatase non-receptor type 2)
- IL15 (interleukin 15)
- HCLS1 (hematopoietic cell-specific Lyn substrate 1)
- IL31RA (interleukin 31 receptor A)
- CSF1R (colony stimulating factor 1 receptor)
- MIR486-1 (microRNA 486-1)
- BMP4 (bone morphogenetic protein 4)
- CD4 (CD4 molecule)
- PRKCA (protein kinase C alpha)
- INHA (inhibin subunit alpha)
